# TG(18:1(11Z)/18:1(11Z)/22:5(7Z,10Z,13Z,16Z,19Z))

Organism: Homo sapiens
Source: Harmonizome dataset HMDB Metabolites of Enzymes
Set type: metabolite
Association: protein-metabolite associations by manual literature curation
Measurement: association by literature curation

Genes (34):
APOA1, APOA4, APOA5, APOB, APOC3, APOE, CD36, CEL, CES1, CETP, CPT1A, CPT1B, CPT2, DGAT1, DGAT2, LIPA, LIPC, LIPE, LIPF, LIPG, LPL, MGLL, MOGAT1, MOGAT2, MOGAT3,
MTTP, P4HB, PLB1, PNLIP, PNLIPRP1, PNLIPRP2, PNPLA3, PNPLA4, SLC27A1

Link: http://www.hmdb.ca/metabolites/HMDB49279
